Curated Gene Ontology annotations of one organism
Evidence codes: EXP inferred from experiment; ISS sequence or structural similarity

A2-type glycerophospholipase activity (molecular function, GO:0004623)
- C1JAR9 (Phospholipase A2 Scol/Pla): enables, ISS

extracellular region (cellular component, GO:0005576)
- C1JAR9: located in, EXP PMID:19285520

Organism: Scolopendra viridis
